sugar transmembrane transporter activity
Homo sapiens, miEAA, miRPathDB GO Molecular function mature

microRNAs (1):
- hsa-miR-1179
